GO0043462 regulation of atpase activity
Mus musculus, miEAA, miRWalk GO mature

microRNAs (2):
- mmu-miR-124-3p
- mmu-miR-1a-3p
